Compound: CHEMBL470757
Species: Homo sapiens
Database: DSigDB
Evidence: ChEMBL activity

Targets (1):
- FFAR1 (free fatty acid receptor 1)
